inorganic anion transport
Mus musculus, miEAA, miRPathDB GO Biological process mature

microRNAs (7):
mmu-miR-148a-3p mmu-miR-148b-3p mmu-miR-152-3p mmu-miR-1927 mmu-miR-1960 mmu-miR-582-5p mmu-miR-7a-5p
